Hirsutism
Rattus norvegicus, Rat Genome Database disease ontology annotations

A condition observed in WOMEN and CHILDREN when there is excess coarse body hair of an adult male distribution pattern, such as facial and chest areas. It is the result of elevated ANDROGENS from the OVARIES, the ADRENAL GLANDS, or exogenous sources. The concept does not include HYPERTRICHOSIS, which is an androgen-independent excessive hair growth.

Identifier: DOID:9004507
Parent terms: is a hair disease; is a Virilism
Child terms with annotated genes: Barber-Say syndrome (1); spondyloepimetaphyseal dysplasia, Genevieve-type (1); cortisone reductase deficiency (2)
Evidence codes: ISO sequence orthology

Genes annotated directly (43):
- Smc1a (structural maintenance of chromosomes 1A): ISO from ClinVar PMID:20635401
- Wdr19 (WD repeat domain 19): ISO from ClinVar PMID:23683095
- Lins1 (lines homolog 1): ISO from ClinVar PMID:28492532
- Yy1 (YY1 transcription factor): ISO from ClinVar PMID:25741868
- Crebbp (CREB binding lysine acetyltransferase): ISO from ClinVar PMID:25741868
- Srcap (Snf2-related CREBBP activator protein): ISO from ClinVar PMID:23621943
- Naa10 (N(alpha)-acetyltransferase 10, NatA catalytic subunit): ISO from ClinVar PMID:25741868
- Pomc (proopiomelanocortin): ISO from CTD PMID:1324751
- Myo15a (myosin XVA): ISO from ClinVar PMID:24033266
- Lrpprc (leucine-rich pentatricopeptide repeat containing): ISO from ClinVar PMID:25741868
- Cav1 (caveolin 1): ISO from ClinVar PMID:25741868
- Cdh23 (cadherin-related 23): ISO from ClinVar PMID:18429043
- Mecp2 (methyl CpG binding protein 2): ISO from ClinVar PMID:25741868
- Kcnq2 (potassium voltage-gated channel subfamily Q member 2): ISO from ClinVar PMID:25741868
- Ep300 (EP300 lysine acetyltransferase): ISO from ClinVar PMID:25741868
- Wdr45 (WD repeat domain 45): ISO from ClinVar PMID:23176820
- Syt2 (synaptotagmin 2): ISO from ClinVar PMID:25192047
- Smarca2 (SWI/SNF related BAF chromatin remodeling complex subunit ATPase 2): ISO from ClinVar PMID:22366787
- Aff2 (ALF transcription elongation factor 2): ISO from ClinVar PMID:25741868
- Umps (uridine monophosphate synthetase): ISO from ClinVar PMID:25741868
- Kmt2d (lysine methyltransferase 2D): ISO from ClinVar PMID:21280141
- Rps6ka3 (ribosomal protein S6 kinase A3): ISO from ClinVar PMID:25741868
- Rsf1 (remodeling and spacing factor 1): ISO from ClinVar PMID:25741868
- Asxl1 (ASXL transcriptional regulator 1): ISO from ClinVar PMID:16412590
- Mtfmt (mitochondrial methionyl-tRNA formyltransferase): ISO from ClinVar PMID:21907147
- Cep120 (centrosomal protein 120): ISO from ClinVar PMID:25251415
- Smarca4 (SWI/SNF related BAF chromatin remodeling complex subunit ATPase 4): ISO from ClinVar PMID:25741868
- Hesx1 (HESX homeobox 1): ISO from ClinVar PMID:19093031
- Surf1 (SURF1, cytochrome c oxidase assembly factor): ISO from ClinVar PMID:10443880
- Myh6 (myosin heavy chain 6): ISO from ClinVar PMID:25741868
- Abcc9 (ATP binding cassette subfamily C member 9): ISO from ClinVar PMID:22608503
- Dhx30 (DExH-box helicase 30): ISO from ClinVar PMID:25741868
- Ptpn11 (protein tyrosine phosphatase, non-receptor type 11): ISO from ClinVar PMID:11992261
- Hace1 (HECT domain and ankyrin repeat containing, E3 ubiquitin protein ligase 1): ISO from ClinVar PMID:25741868
- Ghsr (growth hormone secretagogue receptor): ISO from ClinVar PMID:14715843
- Nipbl (NIPBL, cohesin loading factor): ISO from ClinVar PMID:15146186
- Fuca1 (alpha-L-fucosidase 1): ISO from ClinVar PMID:10094192
- Erf (Ets2 repressor factor): ISO from ClinVar PMID:25741868
- Actl6a (actin-like 6A): ISO from ClinVar PMID:25741868
- Arid1b (AT-rich interaction domain 1B): ISO from ClinVar PMID:25674384
- Ddx3x (DEAD-box helicase 3, X-linked): ISO from ClinVar PMID:25741868
- Kmt2a (lysine methyltransferase 2A): ISO from ClinVar PMID:22795537
- Bltp1 (bridge-like lipid transfer protein family member 1): ISO from ClinVar PMID:25741868

Genes annotated directly: ISO from ClinVar (9):
Asxl3, Dnmt3a, Kmt2e, Med13, Nfasc, Nfix, Phf6, Setd5, Ube2a

Further genes annotated to more specific terms (4):
H6pd, Nans, Hsd11b1, Twist2
